Organism: Macaca mulatta
Source: Gene Ontology annotations
Aspect: cellular component
Evidence codes: IEA electronic annotation

Genes annotated directly (1):
- GRM1 (glutamate metabotropic receptor 1): part of, IEA

GO term: G protein-coupled receptor homodimeric complex
A protein complex that contains two G protein-coupled receptors (GPCRs) of the same subtype. Formation of a GPCR homodimer may be important for the transport of newly formed receptors to the cell surface, and the function of the receptor.
Identifier: GO:0038038
Synonyms: G-protein coupled receptor homodimer; G-protein coupled receptor homodimeric complex; GPCR homodimer
Parent terms: is a G protein-coupled receptor dimeric complex
